Organism: Homo sapiens
Source: ChEA3 tissue library, prostate
Content: genes co-expressed with the factor in samples of this tissue

Co-expressed genes (300):
ZMAT1, N4BP2L2, RP11-437B10.1, ZNF84, CFAP70, TAS2R30, NKTR, ABCA5, ARIH1, SLC25A27, ALG13, AC092881.1, NPIPB4, RORA, OGT, TVP23C, CEP95, RP11-347C12.1, CHD2, AC010240.2, ZNF33A, SLC22A5, SECISBP2, WSB1, MFSD1P1,
RP11-226E21.4, RGPD6, TAB3, MPV17L, PCMTD1, MON2, MTMR10, TLCD5, HSPD1P11, GPR183, SMG1, PIAS2, TTC14, NPIPA1, TRIM13, ZNF224, TXLNGY, SLC68A2P, QRSL1P3, FNTA, AMN1, RIMKLB, GOLGA8A, DDX17, RALGAPA1,
MEF2A, ACADSB, LRRTM2, ZNF559-ZNF177, SHPRH, MPDZ, RIC3, PRSS48, CDRT4, MRTFB, CARINH, PLEKHA5, BBIP1, GOLGA8N, MSI2, PARP11, ZNF559, PNISR, GK5, DIP2C-AS1, MTERF2, NPIPB5, MDM4, ZDHHC21, LHFPL5,
NOTCH2NLA, CLEC2D, MYO9A, KRABD5, TNRC6A, ZNF331, SLC2A3, ZNF83, PDE7A, ZBTB20, CACNB2, AHI1, PCF11, NHLRC3, GPM6B, ATG2B, PIK3C3, CATSPER2, DPY19L3, FAM111A, RP3-522J7.5, ICA1L, ENOSF1, POLI, ATP5PDP4,
GPATCH2L, SNX1, LPP, AC009060.1, ANKDD1A, ZNF891, HERC2P9, RP11-274B21.1, VMP1, PBX1, RP11-9J18.1, PCNX4, OGA, SPDYA, ZDHHC17, ZNF814, GARNL3, OSGEP, UBAP1L, KANSL1L, LUC7L, NFAT5, DMTF1, LRP6, ZNF587B,
ZNF528, LRP2BP, PRKCH, RP11-1023L17.1, ZBTB37, GCC2, ADPGK, DDX3P1, NPIPB9, ZNF562, TARBP1, MTCO1P28, PRKY, GOLGA8B, PGR, REV3L, ZNF841, AF111168.1, AC159540.14, PPP1R12B, ZNF493, SMAD4, PHF10, ATXN3, ARID1B,
RAB2B, PCSK7, PHC3, RP11-124L9.2, GPR18, NEBL, AC073333.1, ARL17B, SMAD2, INTS6, CEP290, ZNF75D, FUS, RBM39, VPS13C, LRCH1, TC2N, SMG1P3, GOLGA2P5, ZNF606, BAZ2B, ZNF280D, ZNF470, PFN1P2, NAIP,
ZNF417, SMAD9, LRRC37A3, AASS, RUFY3, RP11-420A21.1, ECHDC2, POU5F2, GRK3, AKR1B15, WDR27, YPEL2, MED28, SYNJ2BP, FARP1, SMG1P7, ZNF621, AGO3, ETF1P2, ZNF780B, CSPG4P12, ZNF585A, STAG3, ABAT, AC074367.1,
ATXN2, ACOT11, SYNRG, PCCA, PBOV1, ZNF571, RP11-15J10.8, MLYCD, ZNF274, MYSM1, ATF7IP, SMG6, RP11-454L9.2, CFLAR, TTC19, ATP6V0A1, TTC3, HOOK3, NPHP3, MARF1, ZNF667, ZNF277, DAAM1, AAK1, SMG1P1,
ZNF25, ZNF33B, N4BP2L1, ELF2, ZFP14, DMD, B4GALNT2, SORBS1, LUC7L2, FNBP4, ZNF483, ATM, PTGR3, DPY19L2P1, TET2, ZNF587, OMG, LONRF2, POGZ, ANKRD36, KATNAL2, SNRPGP4, ITPR2, MBD5, RP11-87N3.6,
RFX3, GPRASP1, RP11-1264N5.1, RPAIN, TATDN1P1, FBXO25, ARHGAP32, LRRN3, REL, TCF4, COQ7, RASGEF1B, NFIB, MTCYBP3, DOP1A, GTF2IRD2, SPATA6L, PPM1A, PZP, INSYN2A, MTND1P36, SLC25A36, CCDC125, ZFAND6, NRIP2,
KDM5D, SLC5A12, C12orf76, ARHGAP17, HNRNPH1, NEDD4, AKAP11, UNC5C, BRAF, LONP2, TIGD1, RP11-203I2.2, AL136097.1, DMAC2L, TPM1, EFCAB13, RP11-631M6.3, ASH1L, ANKRD26P4, AP000347.2, NBEA, NEK3, ZNF233, BRWD1, TSPAN19

Transcription factor: ZNF10 (zinc finger protein 10)
